# intermediate stratum of LAP

Organism: Mus musculus
Source: Enrichr library Allen Brain Atlas
Set type: genes expressed above or below the brain average in a brain structure
Resource: http://www.brain-map.org/

Up-regulated or higher (301):
Grp, A1cf, Aacs, Abca3, Abca8b, Abhd14b, Abhd16a, Acvr2a, Adam10, Adgra2, Aff3, Akirin1, Alkbh8, Ankra2, Ap2m1, Apom, Armc8, Ascc2, Ash1l, Bnc1, Atp6v1a, B4galt3, B4galt6, Bbs7, Bcl2l2,
Bcl3, Blcap, Bmp3, Bmp4, Brd7, C17ORF49, C1ORF86, C4ORF33, Cacna1b, Camk2d, Cask, Ccdc148, Cdc34, Cdh4, Cebpa, Cep55, Chchd6, Chek1, Clk2, Clspn, Cnih3, Cnot1, Col4a1, Colgalt1, Commd4,
Cpt1c, Crat, Creb3, Crnkl1, Csf3r, Csrnp2, Cyb5b, Cyp8b1, Dab2ip, Dalrd3, Ddost, Diablo, Dmtf1, Dnaja1, Dnajb12, Dnajc24, Dr1, Edar, Edf1, Edn3, Eef1e1, Efl1, Efna1, Egfl8, Eif2ak3,
Eif2b2, Eif2b4, Entpd6, Epha3, Epm2a, Epn2, Esrp1, Ess2, Etnk2, Exosc2, Fam110c, Fam162a, Fat1, Fbf1, Fbxl6, Fbxo16, Fbxo46, Fem1a, Fgr, Fstl3, Gabra2, Galk2, Gdf5, Glod4, Glt8d1,
Gmip, Gnpat, Golga7, Gpr68, Gpr85, Gtf2h4, Hif1a, Hinfp, Hip1, Hmbs, Hook1, Ikbkb, Ilf2, Ilkap, Itga2b, Kcng1, Elk1, Kcnu1, Kcnv2, Kctd4, Kctd6, KIAA1598, Kif23, Klhl26, L2hgdh,
Lag3, Lamb3, Larp1, Lcmt1, Ldaf1, Lhfpl1, Lima1, Lime1, Lman2l, Lmo7, Lpar3, Lpcat3, Lrrc41, Lrrn4cl, Lsm12, Ltn1, Lypd1, Macrod2, Mapk9, Mapkapk2, Matn2, Mbtd1, Mc2r, Meaf6, Med23,
Mef2b, Megf8, Hgf, Metrnl, Mindy4, Mios, Mkln1, MORC2, Mpdz, Mrps31, Mxd4, Nectin4, Neo1, Nfyb, Nkain2, Noc2l, Nr2f1, Nras, Nudcd3, Nudt14, Ocrl, Odad3, Oprk1, Otulinl, Parp14,
Patz1, Pcf11, Pcgf1, Pcsk9, Pde9a, Pex5, Pif1, Plaur, Plcz1, Plekhf2, Plscr3, Ccn3, Podnl1, Pold4, Polr2k, Polr3h, Ppp1r15b, Ppp1r9b, Ppp6c, Prelid3b, Prkci, Prkcsh, Prpf39, Prr3, Ptdss2,
Pth2r, Ptp4a2, Ptpn6, Ptprc, Ptprg, Ptrh2, Ptx3, Pyy, Qtrt1, Rbm15b, Rhbdd1, Riok3, Rnase6, Rnd3, Ror1, Rph3al, Rps6ka2, Rpusd1, Rreb1, Rxfp3, Saa1, Sbsn, Scml4, Scn11a, Scyl1,
Sec16a, Selplg, Sfmbt1, Sh3bp1, Shmt1, Sidt1, Siglecg, Slc17a4, Slc1a1, Slc25a44, Slc26a2, Slc30a7, Slc35a4, Slc35f5, Slc39a11, Slc44a2, Slc4a10, Slc52a2, Slc68a1, Slc9a2, Slc9a4, Snrnp27, Snu13, Snx12, Spg11,
Spink8, Ssr3, Syce3, Taf1a, Taf9, Tarm1, Tbc1d19, Tceal5, TCTE3, Polk, Tent5a, Tex10, Tfdp1, Tfpt, Thap2, Thbs3, Thoc3, Thra, Tmem138, Tmem9, Tnni3k, Tnr, Traf1, Trhr, Trpc4ap,
Trpc5, Ube2a, Ubiad1, Ulbp1, Usp10, Utp4, Vkorc1l1, Vps4a, Wrap53, Wt1, Wtip, Wwox, Xpo7, Xrcc6, Yju2, Yme1l1, Zc3h14, Zdhhc5, Zfp346, Zfp560, Zfp697, Zfp706, Zfp830, Zfp92, ZNF395,
ZNF502

Down-regulated or lower (300):
Trip6 Anxa5 C9ORF69 Coxfa4l2 Agtrap Itpr3 Tmem52 Or52h1 Slc25a15 Lct Fam78b Pex13 Lrch1 C1ql4 Dcx Bsnd Aifm1 Nkain4 Ctrl Esyt1 Syt15 Cyp2r1 C16ORF52 Phactr4 Psmg2
Pappa2 Ube2v2 Fkbp9 Taf9b Prnd Sall4 Mkrn2 Gp2 Adamtsl4 Nbas Dek Cyp27a1 Arhgef40 Chpf Cdr2l Epyc Vwce Deptor Mpzl3 Prrx2 Cst8 Nog Nr1h2 Masp2 Tbx2
C20ORF141 Bcl6b Ptgfr Odf4 Kctd8 Enpep Pias3 Cited1 Bean1 Slc5a9 Mul1 Cdk2ap2 Mtm1 Stk24 Col11a2 Plod1 Barhl1 Cldn12 Hoxa10 Mrpl24 Fkbp7 Hivep1 Colec11 LOC101928991 ZNF251
Sufu Cog8 Ube2u Nop10 Cebpg Tstd2 Art3 Anxa1 Sema7a Fam170b Apol6 Inpp5a Rassf4 KIAA2018 D2hgdh Ms4a7 Rasip1 Zscan5b B3gat3 Isl1 Tdrd1 Pacsin3 Rgs9bp Vwa5a Spata3
Nrip2 Pglyrp2 Adgre5 Ldlrad3 Stk33 Tst Incenp Tmem151b Utf1 Smc1a Tspan8 G6pdx Slc12a3 Kcnh8 Kntc1 Tnnt1 Hepacam Aldh9a1 Scrn2 Fbxo32 Tnfsf13b LOC102723903 ZNF804B Grhl2 Smarcd2
Stard9 Pip4p2 Pdcl2 Tmx3 Tmem185b Pdcd1 Casp9 Hvcn1 Kirrel2 Amdhd1 Ptgds Il17rb Zfp276 Akap12 Scn1a Or10q1 Cryba4 Tpra1 Hormad1 Trim31 Brf2 Fastkd3 Lipm Efhd1 Kcnip4
Rbm27 Pmp22 Serpinf1 Plekhg1 Chat Lrrc3c Timm8a1 Trim68 Mrgprx1 C11ORF52 Pknox1 Ttf2 Mkrn3 Crygn Arhgef10l Suv39h2 Gsx1 Avil Caprin2 Mob3b Itgb1 Nmral1 Glra4 Kcnj8 Plaat1
Tpcn2 Krtcap3 Gem Ccdc61 Gsr Apeh Myf5 Ibsp Ubxn2a ZNF444 Ptger1 Fut9 Cd3g Gnb3 Golph3l Prss41 C6ORF120 Mmp3 Nfatc1 Ing1 Mcm8 Apln Ppp4c Hadhb Ccne2
Hhat Plcd1 Itfg2 Metrn Casq2 Ppy Gpr139 Tshb Dscam C20ORF173 Prom2 Bpifa1 Hoga1 Fancc Cmpk2 Zfp521 Ripply2 Pabir2 Rnf8 Galnt12 Zc4h2 Uts2 Ddx11 Slc11a2 Carns1
Slain2 Shcbp1 Abhd4 Dennd4b Cldn7 Itga3 Adam11 Pld5 Golgb1 Dnmt3b Tent5b SERPINB1 Krt81 Fabp12 Itih3 Relb Mier1 Tcf7l1 Ppp1r14d Grhpr Prdx1 Mill2 Klk6 Parp10 Ltc4s
Pgm3 Pip5kl1 Itgb3bp Map3k6 Tchp Taok2 Fam163a Mrgprg Klf15 Glra1 Irf7 Fzd1 Ttpa Dnajc5b Pank2 Ggct Sfr1 Hus1 Lgi3 Ttll12 Ufsp2 Fam169a Mitd1 Angpt4 Prpsap2
Mgp Nsmaf Slc39a2 Slc39a14 Sult6b1 Scgn Actr5 Adgrf5 Lingo4 Pcbd1 Tsc22d3 Zcrb1 Tubb1 Fgf18 Nubp2 Chrna3 Mgst2 Zbtb5 Pir Haus4 Or10j5 Cyb5d1 Gch1 Urod Cdh12
